# regulation of canonical NF-kappaB signal transduction

Organism: Caenorhabditis elegans
Source: Gene Ontology annotations
Aspect: biological process
Evidence codes: IBA biological aspect of ancestor

Any process that modulates the canonical NF-kappaB signaling cascade.

Genes annotated directly (1):
- trf-1 (TNF Receptor Associated Factor (TRAF) homolog): involved in, IBA

Further genes annotated to more specific terms (2):
kbrl-1, Y57A10A.31

Identifier: GO:0043122
Synonyms: regulation of I-kappaB kinase/NF-kappaB cascade; regulation of I-kappaB kinase/NF-kappaB signaling
Parent terms: is a regulation of intracellular signal transduction
Regulates: regulates canonical NF-kappaB signal transduction
Child terms with annotated genes: positive regulation of canonical NF-kappaB signal transduction (1); negative regulation of canonical NF-kappaB signal transduction (1)
